Structure: CEPsoDR
Species: Caenorhabditis elegans
Database: Alliance of Genome Resources curated wild-type expression
Description: Cephalic socket
Identifier: WBbt:0004919
Parent terms: is a CEP socket cell; part of anterior ganglion (post); part of cephalic sensillum dorsal right

Genes expressed here (4):
- inx-12 (Innexin-12): (Nematoda Life Stage, in situ reporter) PMID:19621339
- inx-5 (Innexin-5): (Nematoda Life Stage, in situ reporter) PMID:19621339
- mls-2 (Homeobox protein mls-2): (embryo Ce, in situ reporter) PMID:22537498
- inx-13 (Innexin): (Nematoda Life Stage, in situ reporter) PMID:19621339
